Organism: Homo sapiens
Source: miEAA, GO Annotations indirect mature

microRNAs (47):
hsa-miR-4279, hsa-miR-192-5p, hsa-miR-4437, hsa-miR-222-3p, hsa-miR-525-5p, hsa-miR-8052, hsa-miR-26b-5p, hsa-miR-760, hsa-miR-939-3p, hsa-miR-6852-5p, hsa-miR-520d-5p, hsa-miR-365a-5p, hsa-miR-24-3p, hsa-miR-365b-5p, hsa-miR-6781-3p, hsa-miR-6847-3p, hsa-miR-4252, hsa-miR-122-3p, hsa-miR-4722-3p, hsa-miR-6727-3p, hsa-miR-2682-3p, hsa-miR-23a-5p, hsa-miR-215-5p, hsa-miR-147b-3p, hsa-miR-3199,
hsa-miR-17-5p, hsa-miR-5088-5p, hsa-miR-520a-5p, hsa-miR-5581-5p, hsa-miR-524-5p, hsa-miR-1976, hsa-miR-877-3p, hsa-miR-6742-3p, hsa-miR-6747-3p, hsa-miR-30c-5p, hsa-miR-29a-3p, hsa-miR-1343-3p, hsa-miR-155-5p, hsa-miR-1283, hsa-miR-4297, hsa-miR-106a-5p, hsa-miR-23b-5p, hsa-miR-561-5p, hsa-miR-6783-3p, hsa-miR-4520-5p, hsa-miR-210-3p, hsa-miR-31-3p

microRNA set: succinate metabolic process (GO:0006105)
